GO term: phosphatidylglycerol transfer activity
Species: Rattus norvegicus
Database: Gene Ontology annotations
Description: Directly binding to phosphatidylglycerol and delivering it either to an acceptor molecule or to a specific location.
Identifier: GO:0140339
Synonyms: phosphatidylglycerol carrier activity
Parent terms: is a phospholipid transfer activity
Aspect: molecular function
Evidence codes: IEA electronic annotation; ISO sequence orthology

Genes annotated directly (3):
- Nme4 (NME/NM23 nucleoside diphosphate kinase 4): enables, IEA; ISO
- Pltp (phospholipid transfer protein): enables, IEA; ISO
- Rab11fip3 (RAB11 family interacting protein 3): enables, ISO
